Organism: Homo sapiens
Source: miEAA, miRWalk GO mature

microRNAs (30):
- hsa-miR-100-5p
- hsa-miR-103a-3p
- hsa-miR-122-5p
- hsa-miR-125b-5p
- hsa-miR-143-3p
- hsa-miR-144-3p
- hsa-miR-149-3p
- hsa-miR-15a-5p
- hsa-miR-16-5p
- hsa-miR-181b-5p
- hsa-miR-182-5p
- hsa-miR-185-5p
- hsa-miR-18a-5p
- hsa-miR-192-5p
- hsa-miR-193b-3p
- hsa-miR-19b-3p
- hsa-miR-200b-3p
- hsa-miR-203a-3p
- hsa-miR-215-5p
- hsa-miR-26b-5p
- hsa-miR-302a-3p
- hsa-miR-302b-3p
- hsa-miR-302c-3p
- hsa-miR-302d-3p
- hsa-miR-320a-3p
- hsa-miR-34b-5p
- hsa-miR-451a
- hsa-miR-744-5p
- hsa-miR-99a-5p
- hsa-miR-99b-5p

microRNA set: GO0046889 positive regulation of lipid biosynthetic process
